# Taq1A Polymorphism

Organism: Homo sapiens
Source: Harmonizome dataset DisGeNET Gene-Disease Associations
Set type: disease
Association: gene-disease associations curated from genetic association studies
Measurement: genetic association by data aggregation from genome-wide association and other genetic association studies

Genes (9):
COMT, OPRM1, HTR2A, SLC6A4, CYP2D6, SLC6A3, ANKK1, PRL, DRD2

Link: https://www.disgenet.org/browser/0/1/0/C4694057
